# SRF (serum response factor)

Organism: Homo sapiens
Source: ChIP-Atlas target genes
Method: ChIP-seq peaks within 5 kb of the transcription start site, averaged over public experiments; at most 1,000 genes are listed

Genes ranked by mean peak score (1000):
MAP3K14, FBXO46, ZSWIM6, PTMS, MCL1, SERTAD1, EGR1, IRF3, BCL2L12, KDM3A, EGR2, ZNF548, ACTB, FOSB, DUSP5, UBALD1, B4GALT1, NR4A1, EGR4, FAM32A, MEGF8, BCL10, TPM4, RSU1, JUNB,
HOMER1, EGR3, MIDEAS, ZNF408, ARHGAP1, NR2F2, SF3B6, FAM228B, NDUFS5, FAM133B, RAB11B, ARHGDIB, LIMA1, AIM2, DIPK2A, GRK6, PLOD1, PDCL3, MUS81, CFL1, WDR1, SRF, FOS, VCL, TCF7,
TUFT1, CCNB1IP1, PDLIM5, ZSWIM4, CAP1, RAD51AP2, RTN4, STAMBP, FOSL1, SINHCAF, PLEKHG2, RGL1, ARPC5, NCOA7, PURB, SYNJ2, STX10, IER2, SND1, TPM1, SMTN, KANSL1, FLNA, GABARAPL2, FHL2,
CNN2, TADA3, ARPC4-TTLL3, ARPC4, CTBS, RPL24, ZNF547, TRAPPC2B, KAT5, ING4, NR1H2, ECH1, RIMOC1, FOSL2, TYW2, RPL32, MYL12A, KLF7, MOB3C, CCDC126, FILIP1L, SLC26A8, MAPK14, TBC1D10B, MYL11,
PPP1R37, LENG8, KDSR, PFKFB3, ANAPC15, TLN1, CREB3, DDAH1, CCN1, DNAJB7, WWTR1, ZNF644, MAPKAPK2, MYADM, CCDC59, ZYX, FAM131B, PDLIM7, STX4, NDUFS1, EEF1B2, EIF2B2, TICRR, FZD5, ZBED11,
SPATA9, RHOBTB3, DAPK3, ABRACL, GBP2, ACTR3, MYCT1, PTER, CTNNBIP1, KCTD16, DNM2, SNRPB2, SOS1, DEGS1, VPS13D, TMEM167B, YIPF5, SGK3, RUNDC1, PTGES3L-AARSD1, PTGES3L, FBRS, TAF10, CTDSP1, PSMD3,
PARN, BFAR, PRR14, TYW1B, ZNHIT3, ADARB1, COG3, SURF6, TTLL5, ERG28, EXOC2, NR2F1, RNASEH2B, TRAPPC2, OFD1, RBSN, MRPS15, RRP8, ILK, CEACAM21, EIF2B3, PALB2, DCTN5, RIF1, MORC3,
SNX18, DPH1, TNIK, MANSC1, RNH1, TTC39A, RTN4RL1, TYW1, ISG15, PTCD1, CPSF4, KATNB1, STX12, COX19, GSTP1, ELL2, HCLS1, YARS1, S100PBP, BRD3OS, ZNF850, CMTR1, BORCS5, SBDS, ACTRT3,
DIXDC1, CWC25, VAMP4, TAF3, SSNA1, ANAPC2, METTL23, JMJD6, TMEM184C, HEXD, PFN1, FAN1, MRPS23, TAOK3, KDM8, SRRM1, LATS1, MTRNR2L2, MSH3, DHFR, NEMP1, DLD, AMBRA1, TACR2, NR4A3,
PSMA1, MED23, TBL3, PET117, KAT14, SDHAF3, KDM7A, CHD1L, TRIAP1, TBC1D14, SP140L, HUWE1, SUDS3, RAB11A, DDX18, HEATR5A, NR2F6, PSTPIP2, KLHL20, IFT74, COX16, DPY19L3, ANGPTL6, ALDOA, LACTB,
MTRNR2L1, U2SURP, C8G, VPS72, ZSCAN31, POLD1, FBXW5, WIZ, ACYP2, HMX3, DEPP1, TRMT61B, VPS25, SHOX2, RSRC1, CDC25C, ANXA3, DNAL4, MYO1E, DGKH, TEX2, MLST8, DYNC2I1, CFAP251, BATF2,
FAM53C, SF3A3, GLIPR2, ACP6, ENO3, PPP1R18, ZNF460, NPAS4, PDIA6, CD69, NOC4L, DDX51, RPL22, CORO1A, MBNL1, DHDDS, MRPL4, VPS28, OSGIN2, SUN2, DNAH7, TSPAN2, NMI, KLHDC10, GINS3,
POMT1, PPIP5K2, GIN1, MICU2, KIF16B, RAF1, CPPED1, KLHL21, TMEM208, FBXL9P, CCDC174, NLRP6, MAT1A, PGBD4, EMC7, PPAN-P2RY11, PPAN, RWDD1, DCLRE1B, AP4B1, EFNA3, ZNF343, PRKAB2, TMX2, SOST,
MED19, NDUFAF1, OMA1, DAB1, EEF1AKMT1, RBM42, SRSF4, TEX9, DENND1A, PPIA, RAD54L, RFX7, IQGAP1, TBCE, UPF2, PLCD3, ACBD4, SCP2, PPIL4, MAP3K7CL, MTRNR2L8, MYH9, IKZF4, RAPGEF6, CSTF1,
AURKA, FANCD2, PEX14, DFFA, CNN1, TPK1, KRAS, C3orf86P, KCNMB1, GNE, NR4A2, VIL1, POPDC3, HOXA3, PEX16, LARGE2, RSPH3, ZNF76, NUP153, CYP20A1, RRP1, LIX1L, HIKESHI, HPF1, TNRC6B,
PNOC, BCAR1, C8orf58, TRAPPC12, EIPR1, MYL6, TLE4, NPAS2, SORBS1, C2CD5, RPL10, ITFG2, TSSC4, HOXA6, IPO11, ZNF888, ITGB1, MAP1LC3B, FBXO31, EHD4, STIM1, RPS27A, CLHC1, LRP10, EIF3H,
CAPZB, RASAL2, HOXA5, VASP, NUP214, GARRE1, PTPN6, C12orf57, GTF2H3, EIF2B1, RABGAP1L, LRP12, LSM5, PSMD11, ENAH, NUDT19, DUSP2, HIPK1, AVL9, PIKFYVE, GPR132, CCT8, CAMTA2, GPAM, ACIN1,
STK16, RPL6, GLB1L, RPS20, TMEM183A, HOXD13, HOXD12, SHOC2, BBIP1, ADPGK, TAGAP, NDUFA5, NME1-NME2, NME1, OXNAD1, DPH3, H2BC12, H2AC12, SRI, SSU72, PLA2G15, SIRAL2, UBE2T, RNF166, ZNF268,
HDGF, ATP5MC2, ACOX3, PCNX3, MAP3K11, XKR7, PRDM4, CAPN10, DCTN6, UQCC4, ARC, CTU2, MRPL55, TYMP, KDM3B, EID1, ATXN1L, ZNF384, ZNG1E, LUC7L2, PINX1, ZNF575, FMC1-LUC7L2, FMC1, NOL11,
FERMT2, RBM19, FAM149B1, ECD, OCSTAMP, SPAG7, CDK11A, PTPN11, EXOSC9, MUL1, COX6A1, NFXL1, ASB2, MTIF2, VGF, USHBP1, DMAP1, KRT8, NOP9, DHRS1, SSBP1, MIOS, ORMDL3, LINGO1, RBBP5,
TPGS1, TRMT44, TRAF5, VSIR, KCNN1, SAE1, CCAR2, SDE2, CHMP1B, POC1B-GALNT4, GALNT4, BAIAP2, F2RL3, VEZT, PDCD5, FGD6, TBXAS1, HIPK2, WDR74, CERS5, RPS6KB2, RPS15A, ATF3, HK1, LMCD1,
ZNG1C, CIMAP1B, UFL1, CCDC144A, STX18, DCP1B, SLC30A7, EXTL2, GPANK1, CSNK2B, CDKN1A, GBP1, CD248, RASSF2, SLC25A25, TTC36, SYNJ2BP-COX16, SYNJ2BP, CCDC86, PPP1R11, MBD1, STX16, TIMCC, HAUS6, BROX,
AIDA, PHF7, BAP1, ZEB1, ZNF26, TMEM231, SPTLC1, U2AF2, TF, ZNG1F, CS, MRM3, GLOD4, RLF, CPT2, LYRM1, DCUN1D3, ZFP36, CLPB, YTHDF2, INO80, TTC39C, TFPT, PRPF31, LIN54,
KLHL27, MTHFR, CLCN6, LY6G5B, CLTA, MED9, PSMG4, TPR, ODR4, TOPBP1, PHF5A, ACO2, TMEM25, TMBIM4, NCF4, E2F8, DIPK1A, ZNF721, PIGG, TOP3B, PDXDC1, PKNOX1, VCPKMT, ESYT1, USP30,
MAGOHB, YEATS4, REG4, SCAF11, REV3L, RBM17, HSP90AA1, COMMD8, SLC43A1, NFX1, RRM1, COPS4, BCL6, PSD, FBXL15, COXFA4L2, EIF2D, GPHN, ABCB10, HEATR6, CTNND1, ST7L, MORC2, WNK4, ELF2,
C1D, C6orf47, EIF1AD, BANF1, SECISBP2, RBM28, DHX8, MRPL2, KLC4, TMEM230, KPTN, PWP1, CLIC3, PICALM, COPS8, MOSPD3, TSLIG3A, RSF1, AAMDC, UBR2, BDP1, CNOT1, TSN, SLC25A46, DUX4,
TMEM170A, FDXACB1, CFAP68, NBEAL2, PCNP, MED20, BYSL, LCP1, EPC1, GTF2H2C, AGPAT4, ZNF841, URB2, TAF5L, PPIG, PUS10, PEX13, VRK2, SPATA25, NEURL2, CTSA, IDH3B, CD48, GNAQ, DYNLT2,
SNAPC5, RPS7, ERMARD, LMNA, BLOC1S6, GTPBP10, ZNHIT2, TECPR1, MAP3K20, CCDC124, FKBPL, ATF6B, SEPTIN2, HDLBP, CAPZA1, SMCO1, SCAND1, H2BC11, H2AC11, OSBPL2, POMZP3, FAU, GTF2H2C_2, CAPN13, TLE3,
BICD2, MRPL44, MIA3, PRMT2IP, ABT1, ANXA9, UBR4, THUMPD1, CFAP410, AASDH, WDR12, CARF, NDUFB6, GTF2H2, CCDC12, DDOST, NUP42, FAM13B, THAP5, DNAJB9, PPP1R3E, TBX18, ZBTB45, CDK11B, CKS2,
PTP4A1, PSMF1, PTGS2, GADD45G, CELSR3, GLIPR1, CERS2, FRG2C, MYL9, LY6G6F-LY6G6D, LY6G6F, ABHD16A, RBM48, PEX1, TDP2, ACOT13, MZT2A, ST7, WDR45B, IPO4, ERV3-1-ZNF117, ERV3-1, STAT5B, DECR1, PRDM7,
ENTPD5, BBOF1, RPP25L, NPHP1, INTS12, GSTCD, SLC35E1, ZC3H15, POLR2J3, HAUS5, TOR1AIP2, CBLL1, TMEM123, ARHGEF19, FOXL1, SAMD10, PRPF6, ZNF367, TOMM6, E4F1, MEIS1, SLC35F5, BLOC1S5, C8orf33, LRRC37A3,
FRA10AC1, CIMAP3, EIF4G2, PTPRCAP, PRUNE2, RPL26, AURKAIP1, NUF2, PGD, ATG16L1, RARS1, SCGB1C1, TTC21A, GORASP1, MRPL54, APBA3, UTP3, SLC25A11, RNF167, UBE2F, DUS2, DDX28, RPL21, HOXC6, SCGB1C2,
ZNRD2, FAM89B, VPS41, PEX10, NDUFV1, ZNF248, MRPL39, GFRA4, INPPL1, SLC24A1, PCF11, ZNF3, WDR53, FBXO45, CCNA2, TRIM46, LPP, KRTCAP2, SNX12, RNF151, GRB2, TPM3, TXNDC17, KIAA0753, DCAF10,
NDUFS3, KBTBD4, MKLN1, AP2B1, BMS1, MTCH1, HOXC5, GHITM, SGF29, SLC4A2, CDK5, ZRANB2, NDUFA10, MRPS31, CHLSN, UBFD1, EARS2, HINT3, OST4, NID1, RPL38, ULBP1, NOLC1, WDR24, TUSC3,
EPPK1, RAB11FIP1, SEMA3G, SRRD, HPS4, GPATCH4, POLR1F, TNFSF9, RANBP9, INTS14, PABIR1, SIRT4, LIME1, MAGOH, NCBP2AS2, NCBP2, MTHFSD, ING1, IQSEC3, USPL1, RPL8, HMGB1, EFTUD2, DNAAF19, TSR2,
TMEM91, AP5S1, DHX40, HACD1, AP3S2, RNF8, SLC35A4, APBB3, KCNT1, DNAAF9, FASTKD4, PLAC8, RAD18, H2BC8, H2AC8, RANBP6, SPHK2, LYPLA1, SNRPC, MED27, AKAP12, PTN, TRMT10A, MTTP, FAM187A,
H3-3A, RNF141, DYNLL1, SLC35C1, SUCLG1, SMPD4, MZT2B, CAPN2, MTMR4, FCER2, OXCT1, DGAT1, RND3, TANK, CDCA8, AIRIM, RPL18, SACK1E, CBX8, TOR1AIP1, DSTN, BFSP1, SEC13, ZNF701, MAP3K7,
ERLIN2, TRUB1, HTR5A, NLRC5, LDAH, DHPS, SUGCT, MPLKIP, SKIC3, ARSK, SF3B5, ZNF385A, SPRYD4, PIGF, CRIPT, FBXO7, MARK2, FBXW9, AAR2, NUP155, PPP2R3B, ZMAT3, SPAAR, SH2B1, ESCO1,
RPIA, PSMD6, BCL2L2-PABPN1, BCL2L2, SLC39A13, AHCYL2, ADAR, FGF2, DNAJB12, GLRX3, EBF3, ZNFX1, SIRT2, NFKBIB, NUMB, ZNF140, ZCCHC4, RTBDN, RTF2, TRIM17, GRPEL2, TRMT1, NACC1, ZNF91, TUFM,
TUBGCP6, MAPKAPK5, RNF7, ENTREP3, ANKRD44, ZBTB7B, KLHDC4, NUP35, C10orf88, TP53TG3F, LOC102723655, RFC4, IKZF2, AQR, PDE11A, KIFC1, ARL6IP1, TRIP4, RRP1B, HSF2BP, SLC2A4, ZNF585B, TSFM, WBP1, LSM11
